Gene list: TG(22:5(7Z,10Z,13Z,16Z,19Z)/22:2(13Z,16Z)/22:5(7Z,10Z,13Z,16Z,19Z))
Species: Homo sapiens
Database: Harmonizome dataset HMDB Metabolites of Enzymes
Link: http://www.hmdb.ca/metabolites/HMDB55864
Set type: metabolite
Association: protein-metabolite associations by manual literature curation
Measurement: association by literature curation

Genes (34):
APOA1, APOA4, APOA5, APOB, APOC3, APOE, CD36, CEL, CES1, CETP, CPT1A, CPT1B, CPT2, DGAT1, DGAT2, LIPA, LIPC, LIPE, LIPF, LIPG, LPL, MGLL, MOGAT1, MOGAT2, MOGAT3,
MTTP, P4HB, PLB1, PNLIP, PNLIPRP1, PNLIPRP2, PNPLA3, PNPLA4, SLC27A1
